Thyroid Cancer
Homo sapiens, Harmonizome dataset DisGeNET Gene-Disease Associations

An endocrine gland cancer located_in the thryoid gland located in the neck below the thyroid cartilage. (Human Disease Ontology, DOID_1781)

Link: https://www.disgenet.org/browser/0/1/0/C4225292
Set type: disease
Association: gene-disease associations curated from genetic association studies
Measurement: genetic association by data aggregation from genome-wide association and other genetic association studies

Genes (9):
NKX2-1, HABP2, BRAF, FOXE1, SRGAP1, HRAS, PTEN, NRAS, MINPP1
